# threonyl-tRNA aminoacylation (GO:0006435)

Organism: Homo sapiens
Source: miEAA, GO Annotations indirect mature

microRNAs (30):
hsa-miR-877-3p, hsa-miR-6871-3p, hsa-miR-6722-5p, hsa-miR-4329, hsa-miR-6787-3p, hsa-miR-3921, hsa-miR-4251, hsa-miR-4786-3p, hsa-miR-191-5p, hsa-miR-6770-5p, hsa-miR-1247-3p, hsa-miR-186-5p, hsa-miR-484, hsa-miR-3065-3p, hsa-miR-6858-3p, hsa-miR-498-5p, hsa-miR-6736-3p, hsa-miR-4653-5p, hsa-miR-1253, hsa-miR-6890-3p, hsa-miR-4772-3p, hsa-miR-1976, hsa-miR-216a-5p, hsa-miR-4267, hsa-miR-6780a-3p,
hsa-miR-6761-5p, hsa-miR-1304-3p, hsa-miR-4279, hsa-let-7a-5p, hsa-miR-500b-3p
